Relations of Homo sapiens CYP8B1 in MSigDB transcription factor motif sets, through Pathway Commons

CYP8B1 has its expression controlled by KLF12; REPIN1.